regulation of organelle transport along microtubule
Rattus norvegicus, Gene Ontology annotations

Any process that modulates the frequency, rate or extent of organelle transport along microtubule.

Identifier: GO:1902513
Synonyms: regulation of microtubule-based organelle localization
Parent terms: is a regulation of intracellular transport; is a regulation of microtubule-based movement
Regulates: regulates organelle transport along microtubule
Child terms with annotated genes: regulation of anterograde axonal transport of mitochondrion (1); regulation of vesicle transport along microtubule (6); regulation of nuclear migration along microtubule (1)
Aspect: biological process
Evidence codes: IMP mutant phenotype; ISO sequence orthology; ISS sequence or structural similarity

Genes annotated directly (5):
- Hap1 (huntingtin-associated protein 1): involved in, ISS; ISO
- Lamp1 (lysosome associated membrane protein 1): involved in, ISO
- Map2 (microtubule-associated protein 2): involved in, IMP (occurs in sensory neuron of dorsal root ganglion; regulates transport of endolysosome; has target end location neuronal cell body) PMID:28426968
- Rhot1 (ras homolog family member T1): involved in, IMP PMID:24302729
- Rnf135 (ring finger protein 135): involved in, IMP PMID:24302729

Further genes annotated to more specific terms (7):
- Fez1 (fasciculation and elongation protein zeta 1)
- Trim58 (tripartite motif-containing 58)
- Borcs5 (BLOC-1 related complex subunit 5)
- Trim46 (tripartite motif-containing 46)
- Cnih2 (cornichon family AMPA receptor auxiliary protein 2)
- Stk11 (serine/threonine kinase 11)
- Mecp2 (methyl CpG binding protein 2)
